GO Molecular Function Annotations 2025
Organism: Homo sapiens
Source: Harmonizome
curated annotations of genes with molecular functions

## UDP-N-acetylglucosamine-lysosomal-enzyme N-acetylglucosaminephosphotransferase activity
Catalysis of the reaction: UDP-N-acetyl-D-glucosamine + lysosomal-enzyme D-mannose = UMP + lysosomal-enzyme N-acetyl-D-glucosaminyl-phospho-D-mannose. (Gene Ontology, GO_0003976)
Genes: DPAGT1, GNPTAB

## medium-chain fatty acyl-CoA dehydrogenase activity
Genes: ACAD11, ACAD9, ACADM

## histone deacetylase inhibitor activity
Stops, prevents or reduces the activity of histone deacetylase, which catalyzes of the removal of acetyl groups from histones, proteins complexed to DNA in chromatin and chromosomes. (Gene Ontology, GO_0046811)
Genes: SKI

## double-stranded DNA 5'-3' DNA exonuclease activity
Genes: EXO1

## double-stranded DNA 3'-5' DNA exonuclease activity
Genes: APEX1, APEX2, TREX1

## RNA cap trimethylguanosine synthase activity
Genes: LIN9

## (R,S)-4-hydroxy-2-oxoglutarate aldolase activity
Genes: HOGA1

## Atg8-family ligase activity
Genes: ATG12, ATG3, ATG5

## CMP-N-acetylneuraminate transmembrane transporter activity
Catalysis of the transfer of a CMP-N-acetylneuraminate from one side of the membrane to the other. (Gene Ontology, GO_0005456)
Genes: SLC35A1

## iodotyrosine deiodinase activity
Genes: IYD

## L-lactate dehydrogenase inhibitor activity
Genes: MLDHR

## histone H2AK5 acetyltransferase activity
Genes: KAT5

## DNA (6-4) photolyase activity
Catalysis of the reaction: pyrimidine-pyrimidone (6-4) photoproduct (in DNA) = 2 pyrimidine residues (in DNA). Catalyzes the reactivation of ultraviolet-irradiated DNA. (Gene Ontology, GO_0003914)
Genes: CRY1, CRY2

## adenylate cyclase inhibitor activity
Decreases the activity of the enzyme that catalyzes the reaction: ATP = 3',5'-cyclic AMP + diphosphate. (Gene Ontology, GO_0010855)
Genes: ADGRV1, GRM7

## G protein-coupled opioid receptor activity
Genes: NPBWR1, NPBWR2, OPRD1, OPRK1, OPRL1, OPRM1

## medium-chain fatty acyl-CoA hydrolase activity
Genes: ACOT8, BAAT

## deaminated base DNA N-glycosylase activity
DNA N-glycosylase activity acting on deaminated bases. (Gene Ontology, GO_0097506)
Genes: APEX1, SMUG1, TDG, UNG

## sialic acid transmembrane transporter activity
Catalysis of the transfer of sialic acid from one side of the membrane to the other. (Gene Ontology, GO_0015136)
Genes: SLC17A5

## endoplasmic reticulum-autophagosome adaptor activity
Genes: BNIP3

## lysophosphatidic acid phosphatase activity
Catalysis of the reaction: lysophosphatidic acid + H2O = phosphate + monoacylglycerol. (Gene Ontology, GO_0052642)
Genes: ACP3, ACP6, EPHX2, PLPP6, PLPPR1, PLPPR4

## L-serine-pyruvate transaminase activity
Genes: AGXT

## G protein-coupled enkephalin receptor activity
Genes: OPRD1

## galactose 3-O-sulfotransferase activity
Catalysis of the reaction: N-acetyllactosamine + 3'-phosphoadenosine 5'-phosphosulfate = 3-sulfo-N-acetyllactosamine + adenosine 3',5'-bisphosphate. N-acetyllactosamine residues are found in a number of different carbohydrate types. N-acetyllactosamine can also be written as Gal-beta-(1,4)-GlcNAc. (Gene Ontology, GO_0050694)
Genes: GAL3ST1, GAL3ST3, GAL3ST4

## histone ubiquitin ligase activity
Genes: DTX3L, HUWE1, MSL2, RNF168, UBR2, UHRF1

## sphingolipid delta-4 desaturase activity
Catalysis of the introduction of a trans double bond between C4 and C5 of the long chain base region of a sphingolipid. Sphingolipids are composed of a long chain base (LCB) amide-linked to a very long chain fatty acid. (Gene Ontology, GO_0042284)
Genes: DEGS1, DEGS2

## single-stranded DNA 3'-5' DNA exonuclease activity
Genes: EXD2, EXO5, ISG20, MEIOB, POLE, POLGARF

## histone H2A deubiquitinase activity
Genes: MAGI1, MYSM1, USP21, USP22, USP3, USP51

## phosphatidylinositol-4-phosphate phosphatase activity
Catalysis of the reaction: phosphatidylinositol-4-phosphate + H2O = phosphatidylinositol + orthophosphate. (Gene Ontology, GO_0043812)
Genes: INPP5F, SACM1L, SYNJ1

## nucleoside triphosphate adenylate kinase activity
Catalysis of the reaction: nucleoside triphosphate + AMP = nucleoside diphosphate + ADP. (Gene Ontology, GO_0046899)
Genes: AK3, AK4

## phosphatidylinositol bisphosphate phosphatase activity
Catalysis of the reaction: phosphatidylinositol bisphosphate + H2O = phosphatidylinositol phosphate + phosphate. (Gene Ontology, GO_0034593)
Genes: MTMR6, MTMR7, MTMR9

